Organism: Homo sapiens
Source: miEAA, NPInter mature

microRNAs (2):
hsa-miR-154-3p hsa-miR-487a-3p

microRNA set: MRPL48
